negative regulation of intestinal phytosterol absorption
Homo sapiens, Gene Ontology annotations

Any process that stops, prevents, or reduces the frequency, rate or extent of the directed movement of phytosterols into the blood by absorption from the small intestine.

Identifier: GO:0010949
Parent terms: is a negative regulation of intestinal lipid absorption
Regulates: negatively regulates intestinal phytosterol absorption
Aspect: biological process
Evidence codes: IMP mutant phenotype

Genes annotated directly (2):
- ABCG5 (ATP binding cassette subfamily G member 5): involved in, IMP PMID:11099417
- ABCG8 (ATP binding cassette subfamily G member 8): involved in, IMP PMID:11099417
